# phosphatidylinositol phosphate binding

Organism: Gallus gallus
Source: Gene Ontology annotations
Aspect: molecular function
Evidence codes: IBA biological aspect of ancestor; IEA electronic annotation

Binding to phosphatidylinositol phosphate.

Genes annotated directly (3):
- SNX11 (sorting nexin 11): enables, IBA; IEA
- DENND1A (DENN domain containing 1A): enables, IBA; IEA
- PLEKHN1 (pleckstrin homology domain containing, family N member 1): enables, IBA; IEA

Genes annotated directly: enables, IEA (5):
- ANKFY1 (ankyrin repeat and FYVE domain containing 1)
- ARHGAP33 (Rho GTPase activating protein 33)
- PHLDA1 (pleckstrin homology like domain family A member 1)
- PHLDA2 (pleckstrin homology like domain family A member 2)
- RNF34 (ring finger protein 34)

Genes annotated directly: enables, IBA (12):
- DENND1B (DENN domain containing 1B)
- HIP1R (huntingtin interacting protein 1 related)
- SNX21 (sorting nexin family member 21)
- RUBCN (rubicon autophagy regulator)
- RUBCNL (rubicon like autophagy enhancer)
- HIP1 (huntingtin interacting protein 1)
- SNX22 (sorting nexin 22)
- SNX20 (sorting nexin 20)
- SNX24 (sorting nexin 24)
- RCSD1 (RCSD domain containing 1)
- WASHC2C (WASH complex subunit 2C)
- GAP43 (growth associated protein 43)

Further genes annotated to more specific terms (108):
- A0A8V0YRI6
- A0A8V0YVC0
- ACAP2 (ArfGAP with coiled-coil, ankyrin repeat and PH domains 2)
- ACTN2 (actinin alpha 2)
- ADAP1 (ArfGAP with dual PH domains 1)
- ADAP1L (arf-GAP with dual PH domain-containing protein 1-like)
- ADAP2 (ArfGAP with dual PH domains 2)
- AMER1 (APC membrane recruitment protein 1)
- AMER2 (APC membrane recruitment protein 2)
- ARAP2 (ArfGAP with RhoGAP domain, ankyrin repeat and PH domain 2)
- ARAP3 (ArfGAP with RhoGAP domain, ankyrin repeat and PH domain 3)
- ARFIP1 (ADP ribosylation factor interacting protein 1)
- ARFIP2 (ADP ribosylation factor interacting protein 2)
- ATG2A (autophagy related 2A)
- ATP13A2 (ATPase 13A2)
- BBS5 (Bardet-Biedl syndrome 5)
- CAPG (capping actin protein, gelsolin like)
- CATSPER4 (cation channel sperm associated 4)
- CGAS (cyclic GMP-AMP synthase)
- CLVS1 (clavesin 1)
- CLVS2 (clavesin 2)
- COMMD1 (copper metabolism domain containing 1)
- DAB2IP (DAB2 interacting protein)
- DAPP1 (dual adaptor of phosphotyrosine and 3-phosphoinositides)
- DFNA5 (DFNA5, deafness associated tumor suppressor)
- DNM1 (dynamin 1)
- EXOC1 (exocyst complex component 1)
- EXOC7 (exocyst complex component 7)
- FCHSD1 (FCH and double SH3 domains 1)
- FCHSD2 (FCH and double SH3 domains 2)
- FERMT2 (fermitin family member 2)
- FLII (FLII, actin remodeling protein)
- FRMPD4 (FERM and PDZ domain containing 4)
- FUNDC2 (FUN14 domain containing 2)
- FZD7 (frizzled class receptor 7)
- GBF1 (golgi brefeldin A resistant guanine nucleotide exchange factor 1)
- GOLPH3 (golgi phosphoprotein 3)
- GOLPH3L (golgi phosphoprotein 3 like)
- GRAMD2 (GRAM domain containing 2)
- GSDMA (gasdermin A)
- GSN (gelsolin)
- IQGAP2 (IQ motif containing GTPase activating protein 2)
- KCNJ1 (potassium inwardly rectifying channel subfamily J member 1)
- KCNJ2 (Potassium inwardly rectifying channel subfamily J member 2)
- KCNJ3 (Potassium inwardly rectifying channel subfamily J member 3)
- KCNQ1 (potassium voltage-gated channel subfamily Q member 1)
- KRIT1 (KRIT1, ankyrin repeat containing)
- LANCL2 (LanC like 2)
- LDLRAP1 (low density lipoprotein receptor adaptor protein 1)
- LOC107049174 (Golgi phosphoprotein 3-like)
- LOC422308 (exocyst complex component 1-like)
- MAPKAP1 (mitogen-activated protein kinase associated protein 1)
- MTSS1L (MTSS1L, I-BAR domain containing)
- MYO10 (myosin X)
- MYO1G (myosin IG)
- NCF4 (neutrophil cytosolic factor 4)
- OBSCN (obscurin, cytoskeletal calmodulin and titin-interacting RhoGEF)
- OGT (O-linked N-acetylglucosamine (GlcNAc) transferase)
- OSBP (oxysterol binding protein)
- OSBPL2 (oxysterol binding protein like 2)
- OSBPL5 (oxysterol binding protein like 5)
- OSBPL8 (oxysterol binding protein like 8)
- PFN2 (profilin 2)
- PICALM (phosphatidylinositol binding clathrin assembly protein)
- PICALML (phosphatidylinositol binding clathrin assembly protein like)
- PLA2G4A (phospholipase A2 group IVA)
- PLCB1 (phospholipase C beta 1)
- PLCD1 (phospholipase C delta 1)
- PLCZ1 (phospholipase C zeta 1)
- PLEKHA5 (pleckstrin homology domain containing A5)
- PLEKHF1 (pleckstrin homology and FYVE domain containing 1)
- RAB35 (RAB35, member RAS oncogene family)
- RACGAP1 (Rac GTPase activating protein 1)
- RAG2 (recombination activating gene 2)
- RBSN (rabenosyn, RAB effector)
- RUFY4 (RUN and FYVE domain containing 4)
- SCIN (scinderin)
- SDCBP (syndecan binding protein)
- SDCBP2 (syndecan binding protein 2)
- SESTD1 (SEC14 and spectrin domain containing 1)
- SH3PXD2B (SH3 and PX domains 2B)
- SNAP91 (synaptosome associated protein 91)
- SNX13 (sorting nexin 13)
- SNX14 (sorting nexin 14)
- SNX18 (sorting nexin 18)
- SNX19 (sorting nexin 19)
- SNX27 (sorting nexin family member 27)
- SNX4 (sorting nexin 4)
- SVIL (supervillin)
- SYT9 (synaptotagmin IX)
- TECPR1 (tectonin beta-propeller repeat containing 1)
- TMEM173 (transmembrane protein 173)
- TOM1 (target of myb1 membrane trafficking protein)
- TPCN2 (two pore segment channel 2)
- TTPA (alpha tocopherol transfer protein)
- TULP1 (tubby like protein 1)
- TWF2 (twinfilin actin binding protein 2)
- VEPH1 (ventricular zone expressed PH domain containing 1)
- VIL1 (villin 1)
- VILL (villin like)
- VPS13B (vacuolar protein sorting 13 homolog B)
- VPS36 (vacuolar protein sorting 36 homolog)
- WDR45B (WD repeat domain 45B)
- WIPI2 (WD repeat domain, phosphoinositide interacting 2)
- ZFYVE1 (zinc finger FYVE-type containing 1)
- ZFYVE19 (zinc finger FYVE-type containing 19)
- ZFYVE26 (zinc finger FYVE-type containing 26)
- ZFYVE28A (zinc finger FYVE-type containing 28A)

Identifier: GO:1901981
Parent terms: is a phospholipid binding
Child terms with annotated genes: phosphatidylinositol-4,5-bisphosphate binding (54); phosphatidylinositol-3,4,5-trisphosphate binding (22); phosphatidylinositol-5-phosphate binding (13); phosphatidylinositol-3-phosphate binding (32); phosphatidylinositol-4-phosphate binding (19); phosphatidylinositol-3,5-bisphosphate binding (19)
